Disease: mitochondrial DNA depletion syndrome 14
Species: Mus musculus
Database: Alliance of Genome Resources disease annotations
Description: A mitochondrial DNA depletion syndrome that is characterized by severe lethal infantile mitochondrial encephalomyopathy and hypertrophic cardiomyopathy, with hypotonia and peripheral hypertonia with opisthotonic posturing, as well as feeding difficulties and profound neurodevelopmental delay, and has material basis in homozygous mutation in the OPA1 mitochondrial dynamin like GTPase gene on chromosome 3q29.
Identifier: DOID:0080336
Synonyms: mitochondrial DNA depletion syndrome 14 (cardioencephalomyopathic type); mitochondrial DNA depletion syndrome 14 (encephalocardiomyopathic type); MTDPS14
Parent terms: is a mitochondrial DNA depletion syndrome; is a mitochondrial myopathy; is a mitochondrial encephalomyopathy
Evidence codes: IEA electronic annotation

Associated genes (1):
- Opa1 (OPA1, mitochondrial dynamin like GTPase): implicated via orthology, IEA based on OPA1 (Hsa); IEA based on MGM1 (Sce)
